# leukotriene-A4 hydrolase activity

Organism: Xenopus tropicalis
Source: Gene Ontology annotations
Aspect: molecular function
Evidence codes: IBA biological aspect of ancestor; IEA electronic annotation

Catalysis of the reaction: H2O + leukotriene A(4) = leukotriene B(4).

Genes annotated directly (1):
- lta4h (leukotriene A4 hydrolase): enables, IEA; IBA

Identifier: GO:0004463
Parent terms: is a ether hydrolase activity
